# abnormal metopic suture morphology

Organism: Mus musculus
Source: Mouse Genome Informatics, Mammalian Phenotype annotations of single-gene genotypes

any structural anomaly of the dense, fibrous connective tissue joint between the frontal bones from the sagittal suture to the root of the nose; it is visible in neonates and juveniles, but it is frequently obliterated in some adult organisms; in mice and rats, the posterior frontal (PF) suture, situated between the frontal bones, is analogous to the human metopic suture; the anterior landmark for the PF suture is the jugum limitans; the posterior landmark for the PF suture is the bregma

Genes whose perturbation gives this phenotype (5):
- Frem1 (Fras1 related extracellular matrix protein 1): Frem1<bat>/Frem1<bat> PMID:21931569
- Ehmt1 (euchromatic histone methyltransferase 1): Ehmt1<tm1Bzhu>/Ehmt1<tm1Bzhu> PMID:25637356
- Bmper (BMP-binding endothelial regulator): Bmper<tm2Ysas>/Bmper<tm2Ysas> PMID:17035289
- Ankrd11 (ankyrin repeat domain 11): Ankrd11<Yod>/Ankrd11<+> PMID:17986521
- Msx1 (msh homeobox 1): Msx1<tm1Rilm>/Msx1<tm1Rilm> PMID:7914451

Further genes annotated to more specific terms (6):
Axin2, Dbf, Fgfr3, Gli3, Gsk3a, Itgb1bp1

Identifier: MP:0003842
Synonyms: abnormal frontal suture morphology; abnormal interfrontal suture morphology; abnormal median frontal suture morphology; abnormal mediofrontal suture morphology
Parent terms: is a abnormal cranial suture morphology
Child terms with annotated genes: abnormal jugum limitans morphology (2); wide metopic suture (5)
